acetyltransferase complex
Homo sapiens, Harmonizome dataset COMPARTMENTS Curated Protein Localization Evidence Scores

A protein complex which is capable of acetyltransferase activity. (Gene Ontology, GO_1902493)

Set type: cellular component
Association: protein-cellular component associations by integrating evidence from manual literature curation
Measurement: association by literature curation

Genes (83):
TRRAP, TAF10, MEAF6, TAF12, TAF9, TADA3, KAT2A, TAF5L, EPC1, KAT5, ING3, SUPT3H, KAT2B, DMAP1, BRPF3, KAT6B, KAT6A, ACTL6A, NAA38, ACTB, BRPF1, NAA11, RUVBL1, EP400, ATXN7L3,
NAA30, NAA15, TAF6L, ING5, RUVBL2, ENY2, NAA35, YEATS4, BRD8, BRD1, TADA2A, TADA1, SAP130, TAF7, TAF6, TAF5, TAF4, TAF2, USP22, TAF9B, SUPT7L, MORF4, ASXL2, SGF29, NAA16,
NAA10, WDR5, TADA2B, MSL1, MSL3, SUPT20H, MSL2, KAT8, KAT14, MAP3K7, POLE4, MBIP, DR1, YEATS2, EPC2, POLE3, JADE3, JADE2, HCFC1, JADE1, ING4, PHF20, OGT, MCRS1, KANSL3,
KANSL2, KANSL1, KAT7, MRGBP, ZZZ3, CREBBP, EP300, KANSL1L
